negative regulation of adenylate cyclase-activating glucose-activated G protein-coupled receptor signaling pathway
Schizosaccharomyces pombe, Gene Ontology annotations

Any process that stops, prevents, or reduces the frequency, rate or extent of the adenylate cyclase-activating glucose-activated G protein-coupled receptor signaling pathway.

Identifier: GO:0110034
Synonyms: negative regulation of adenylate cyclase-activating glucose-activated G-protein coupled receptor signaling pathway
Parent terms: is a negative regulation of adenylate cyclase-activating G protein-coupled receptor signaling pathway; is a regulation of adenylate cyclase-activating glucose-activated G protein-coupled receptor signaling pathway; is a negative regulation of glucose mediated signaling pathway
Regulates: negatively regulates adenylate cyclase-activating glucose-activated G protein-coupled receptor signaling pathway
Aspect: biological process
Evidence codes: IBA biological aspect of ancestor; IC inferred by curator; IGI genetic interaction; IMP mutant phenotype

Genes annotated directly (5):
- atf1 (Atf-CREB family transcription factor Atf1): involved in, IMP (happens during cellular response to nitrogen starvation; part of cellular response to nitrogen starvation) PMID:15448137
- cgs1 (cAMP-dependent protein kinase regulatory subunit Cgs1): involved in, IC
- cgs2 (dual-specifity cAMP/cGMP phosphodiesterase Cgs2): involved in, IMP PMID:1657594; IMP PMID:24928510; IBA
- pcr1 (DNA-binding transcription factor Pcr1): involved in, IMP (happens during cellular response to nitrogen starvation) PMID:15448137
- sck1 (serine/threonine protein kinase S6K family Sck1): involved in, IGI with gpa2 PMID:24297439
